# PMC3372530 F2

Organism: Homo sapiens
Source: Enrichr library PFOCR Pathways 2023
Set type: genes read from a pathway figure of a published paper
Resource: https://pfocr.wikipathways.org/

Genes (14):
COL1A2, IL6R, SMAD4, CCN2, TGFBR1, SMAD2, STAT3, FLI1, TGFBR2, SP1, SMAD7, SP3, SMAD3, IL6

Study: PMC3372530
